B cells, Tonsil
Homo sapiens, singleCellBase

Subtypes: DZ B cell; LZ B cell; PBL B cell; PreM B cell
Papers: Single-cell analysis of germinal-center B cells informs on lymphoma cell of origin and outcome
Tissue: Tonsil

Markers, PMID 32603407 (2):
AICDA, CXCR4

Markers, PMID 32603407 (2):
- BCL2A1 (BCL2 related protein A1)
- CD83 (CD83 molecule)

Markers, PMID 32603407 (2):
IRF4 PRDM1

Markers, PMID 32603407 (1):
CCR6
